Organism: Homo sapiens
Source: GenCC gene-disease validity submissions

Genes (1):
- CHRNA1 (cholinergic receptor nicotinic alpha 1 subunit): strong (autosomal dominant, Genomics England PanelApp); strong (autosomal dominant, Labcorp Genetics (formerly Invitae)) PMID:7619526 PMID:9158151

Disease: myasthenic syndrome, congenital, 1A, slow-channel
Identifier: MONDO:0011088
